Organism: Danio rerio
Source: Alliance of Genome Resources disease annotations
Evidence codes: IEA electronic annotation

Associated genes (6):
- ddx3xb (DEAD-box helicase 3 X-linked b): implicated via orthology, IEA based on bel (Dme)
- hnrnpl (heterogeneous nuclear ribonucleoprotein L): marker via orthology, IEA based on HNRNPL (Hsa)
- hnrnpl2 (heterogeneous nuclear ribonucleoprotein L2): marker via orthology, IEA based on HNRNPL (Hsa)
- nupr1b (nuclear protein 1b): implicated via orthology, IEA based on Nupr1 (Mmu)
- dmc1 (DNA meiotic recombinase 1): implicated via orthology, IEA based on Dmc1 (Mmu)
- ddx3xa (DEAD-box helicase 3 X-linked a): implicated via orthology, IEA based on bel (Dme)

Disease: Sertoli cell-only syndrome
A male infertility disease characterized by male sterility, has material basis in azospermia without abnormal sexual development.
Identifier: DOID:0050457
Synonyms: Del Castillo syndrome; germinal cell aplasia
Parent terms: is a male infertility; is a syndrome
